GO term: sequence-specific mRNA binding
Species: Bos taurus
Database: Gene Ontology annotations
Description: Binding to messenger RNA (mRNA) of a specific nucleotide composition or a specific sequence motif.
Identifier: GO:1990825
Parent terms: is a mRNA binding
Child terms with annotated genes: mRNA base-pairing post-transcriptional repressor activity (2)
Aspect: molecular function
Evidence codes: IBA biological aspect of ancestor; IEA electronic annotation; ISS sequence or structural similarity

Genes annotated directly (6):
- DHX9 (DExH-box helicase 9): enables, IEA; ISS
- ETF1 (eukaryotic translation termination factor 1): enables, IBA; IEA
- LARP6 (La ribonucleoprotein 6, translational regulator): enables, IEA
- NOVA1 (NOVA alternative splicing regulator 1): enables, IEA
- NOVA2 (NOVA alternative splicing regulator 2): enables, IEA
- SHFL (shiftless antiviral inhibitor of ribosomal frameshifting): enables, ISS; IBA; IEA

Further genes annotated to more specific terms (2):
MIR124A-1, MIR29B-2
